inflammatory response
Homo sapiens, Gene Ontology annotations

The immediate defensive reaction (by vertebrate tissue) to infection or injury caused by chemical or physical agents. The process is characterized by local vasodilation, extravasation of plasma into intercellular spaces and accumulation of white blood cells and macrophages.

Identifier: GO:0006954
Parent terms: is a defense response
Child terms with annotated genes: leukocyte activation involved in inflammatory response (33); inflammatory response to antigenic stimulus (25); leukocyte migration involved in inflammatory response (17); acute inflammatory response (53); production of molecular mediator involved in inflammatory response (13); chronic inflammatory response (13); pyroptotic inflammatory response (33); inflammatory response to wounding (11); inflammasome-mediated signaling pathway (10); neuroinflammatory response (44)
Aspect: biological process
Evidence codes: IBA biological aspect of ancestor; IC inferred by curator; IDA direct assay; IEA electronic annotation; IEP expression pattern; IGI genetic interaction; IMP mutant phenotype; ISS sequence or structural similarity; NAS non-traceable author statement; TAS traceable author statement

Genes annotated directly (189):
- FOS: involved in, TAS PMID:9443941
- FPR2: involved in, TAS PMID:9054386
- NOX1: involved in, TAS PMID:18347018
- PROK2 (prokineticin 2): involved in, NAS PMID:11259612
- GAS5: involved in, IMP (occurs in macrophage; part of cellular response to low-density lipoprotein particle stimulus) PMID:31545249; IMP (occurs in macrophage; part of cellular response to low-density lipoprotein particle stimulus) PMID:33128668
- VCAM1: involved in, IDA PMID:22970700
- S100A8: involved in, TAS PMID:3313057
- PLA2G4B: involved in, NAS PMID:10085124
- IL13: involved in, TAS PMID:8096327; IBA
- IL17C: involved in, TAS PMID:10639155; IEA
- NOD1: involved in, TAS PMID:15967716
- HDAC4: involved in, TAS PMID:12711221
- CCL22: involved in, TAS PMID:9151897; IBA
- NCR3: involved in, NAS PMID:10941844
- ALOX15: involved in, TAS PMID:10200270
- CEBPB (CCAAT enhancer binding protein beta): involved in, TAS PMID:2112087
- MFHAS1: involved in, IMP PMID:26599367; IMP PMID:28471450; IMP PMID:28609714; IBA; 1 more
- ITCH: involved in, NAS PMID:9462742
- PTAFR: involved in, TAS PMID:8978777
- LGALS9: involved in, IDA (occurs in mesenchymal stem cell) PMID:23817958
- ELF3 (E74 like ETS transcription factor 3): involved in, IEP PMID:14715662
- WNT5A: involved in, IMP (occurs in macrophage) PMID:31512787
- NAMPT: involved in, IDA (occurs in aortic smooth muscle cell) PMID:19727662
- HMGB1 (high mobility group box 1): involved in, IDA PMID:23146691
- HP: involved in, IDA PMID:19740759
- NRROS: involved in, ISS; IBA; IEA
- TNFAIP6: involved in, TAS PMID:1730767
- CCL23: involved in, TAS PMID:9104803; IBA
- IL1RAP: involved in, NAS PMID:27640624; TAS PMID:9065432
- CCR5 (C-C motif chemokine receptor 5): involved in, TAS PMID:8639485; IEA; IBA
- PTX3: involved in, TAS PMID:1429570
- CCL11: involved in, TAS PMID:10708591; IBA
- AOC3 (amine oxidase copper containing 3): involved in, TAS PMID:9653080
- SCUBE1: involved in, NAS PMID:12270931
- IL6R: involved in, NAS PMID:24418198
- LY75: involved in, TAS PMID:9553150
- MIR221: acts upstream of, IDA PMID:20110463
- USP14: involved in, IDA PMID:35145029
- CASP7 (caspase 7): involved in, NAS PMID:19782763
- TSPAN18: acts upstream of or within, IMP PMID:30573509 | involved in, IEA
- TNFRSF1A (TNF receptor superfamily member 1A): involved in, NAS PMID:33800290; IEA; ISS; IBA
- MEFV: involved in, IDA PMID:11468188
- CCL4: involved in, TAS PMID:2521882; IBA
- ITGAL: involved in, NAS PMID:8103515
- CCR4: involved in, TAS PMID:7642634; IEA
- IL22: involved in, NAS PMID:10954742
- HDAC9: involved in, TAS PMID:12711221
- SIGLEC1: involved in, NAS PMID:11133773
- CXCL10: involved in, TAS PMID:10903763; IBA
- C5: involved in, TAS PMID:8759757; IEA
- CHUK: involved in, TAS PMID:18626576; IEA
- MIR223: involved in, IMP (part of cellular response to lipopolysaccharide; occurs in macrophage) PMID:34637033
- LTB4R (leukotriene B4 receptor): involved in, TAS PMID:9177352
- MMP25: involved in, NAS PMID:10628838
- SCG2: involved in, TAS PMID:14970115
- CCR7: involved in, NAS PMID:14592837; IEA
- IL18RAP: involved in, TAS PMID:9792649
- CFH: acts upstream of or within, IDA PMID:19299737 | involved in, IEA
- CD40: involved in, TAS PMID:2475341
- TRADD: involved in, NAS PMID:33800290
- RIPK1: involved in, NAS PMID:33800290
- LYZ: involved in, TAS PMID:366724
- S100A12: involved in, TAS PMID:8619876
- PJA2: involved in, IMP PMID:28471450
- ADM: involved in, TAS PMID:8524787
- MIR135A1: involved in, IGI with RNAcentral:URS0000CCE0E6_9606 (occurs in macrophage; part of cellular response to low-density lipoprotein particle stimulus) PMID:31545249
- BDKRB2: involved in, IC PMID:17077303
- CCL20: involved in, TAS PMID:9129037
- ADORA3: involved in, TAS PMID:9164961
- CYBB: involved in, TAS PMID:7719350; ISS; IEA
- AFAP1L2: involved in, IDA PMID:17412687; IBA
- XCR1: involved in, TAS PMID:9632725
- LYN: involved in, IDA PMID:20037584
- FCGR2B: involved in, TAS PMID:26683154
- IL10RB: involved in, TAS PMID:10954742; NAS PMID:30809226
- IRAK2: involved in, TAS PMID:9374458
- MAP3K7: involved in, IDA PMID:34017102
- PLA2G4C: involved in, NAS PMID:10085124
- AIF1: involved in, NAS PMID:7769138; ISS
- IKBKB: involved in, TAS PMID:18626576; IEA
- IL1B: involved in, IDA PMID:10748004; NAS PMID:1919436; IDA (occurs in aortic smooth muscle cell) PMID:19727662; TAS PMID:28720735; 2 more
- NOX4: involved in, TAS PMID:10869423
- IL26: involved in, NAS PMID:30809226
- GPR68 (G protein-coupled receptor 68): involved in, TAS PMID:7498459
- BLNK: involved in, TAS PMID:9697839
- THBS1: involved in, IDA PMID:23144964; IEA
- IL17A: involved in, NAS PMID:31745337; IEA
- CHST2: involved in, TAS PMID:10049591
- ABCF1: involved in, TAS PMID:9790762
- TRAF2: involved in, NAS PMID:20194223; NAS PMID:33800290
- CXCL11: involved in, TAS PMID:10233762
- RELA: involved in, IDA PMID:12924514
- AZU1: involved in, NAS PMID:12678126
- MIR130B: involved in, IMP (occurs in macrophage) PMID:31512787
- APOL3: involved in, TAS PMID:10233894
- C3AR1: involved in, TAS PMID:8765043
- ADORA1: involved in, TAS PMID:8360491
- SERPINA3: involved in, NAS PMID:12475184
- CCL24: involved in, TAS PMID:9104803; IBA
- BIRC2: involved in, NAS PMID:20194223; NAS PMID:33800290
- IL9 (interleukin 9): involved in, TAS PMID:9371819
- PRDX5: involved in, TAS PMID:10521424
- ADORA2A (adenosine A2a receptor): involved in, TAS PMID:8360491
- HBA1: involved in, IDA PMID:19740759
- TRIM14: involved in, IDA PMID:35145029
- CYBA: involved in, IMP PMID:2243141
- HDAC5: involved in, TAS PMID:12711221
- HPSE (heparanase): involved in, IDA PMID:26600070
- IL33R: involved in, NAS PMID:27640624; ISS; IEA
- NFAM1: involved in, NAS PMID:12615919
- ANXA1: involved in, TAS PMID:10882119; ISS; IEA
- CXCL9: involved in, TAS PMID:10903763; IBA
- NFX1: involved in, TAS PMID:7964459
- CXCL2: involved in, TAS PMID:2643119
- CXCL1 (C-X-C motif chemokine ligand 1): involved in, TAS PMID:9725262
- KDM4D: involved in, IDA PMID:21914792
- IL6ST: involved in, NAS PMID:24418198
- NLRP3: involved in, IMP PMID:12093792; IDA PMID:16407889; IDA PMID:17483456; IDA PMID:18403674; 2 more
- SELE: involved in, TAS PMID:2466335
- IL33: involved in, NAS PMID:27640624
- HYAL1: involved in, IDA (occurs in bronchial epithelial cell) PMID:18390475
- PARP4: involved in, IMP PMID:12123754
- TNFRSF1B: involved in, NAS PMID:20194223; IEA
- IFNA2: involved in, TAS PMID:10477584
- S100A9: involved in, TAS PMID:3313057
- TRAF3IP2: involved in, IDA PMID:17277779; IEA
- MAP3K20: involved in, IMP PMID:18331592
- ADGRE5: involved in, TAS PMID:8955192
- TXNIP: involved in, TAS (part of cellular response to oxidised low-density lipoprotein particle stimulus) PMID:29653364
- NFATC3: involved in, TAS PMID:7739550
- KLRG1: involved in, TAS PMID:9842918
- TAB2: involved in, IDA PMID:36681779
- ITGB2: involved in, NAS PMID:12885943
- MIR20A: involved in, IDA (occurs in aortic endothelial cell; part of cellular response to oxidised low-density lipoprotein particle stimulus) PMID:29653364
- MAPKAPK2: involved in, ISS; IBA; IEA
- BIRC3 (baculoviral IAP repeat containing 3): involved in, NAS PMID:20194223; NAS PMID:33800290
- CSF1R (colony stimulating factor 1 receptor): involved in, TAS PMID:19132917
- CCR3: involved in, TAS PMID:9302298; IEA; IBA
- CCL3L1: involved in, TAS PMID:1694014; IBA
- IKBKG: involved in, TAS PMID:18626576
- CD40LG: involved in, IDA PMID:9468137
- VNN1: involved in, IEA; ISS PMID:15282320
- PXK: involved in, IMP PMID:18204446
- TBK1: involved in, TAS PMID:21042276
- PLA2G2E: involved in, TAS PMID:10681567
- HSPG2: involved in, TAS PMID:21126803
- NFATC4: involved in, TAS PMID:7749981
- ORM1: involved in, TAS PMID:3360326
- NFKB1: involved in, TAS PMID:1992489
- CD36: involved in, IDA PMID:20037584
- PLA2G2D: involved in, TAS PMID:10455175
- NINJ1: involved in, IDA PMID:32883094
- AGR2: acts upstream of or within, IMP PMID:31040128 | involved in, IBA
- RIPK2: involved in, TAS PMID:9705938
- TACR1: involved in, TAS PMID:10854844
- ADAM8: involved in, IDA PMID:12777399; IDA PMID:17548643; IBA
- CXCR4: involved in, TAS PMID:8276799
- TLR4: involved in, IDA PMID:20037584; IBA; IEA
- CCRL2: involved in, ISS; IBA
- EPX: involved in, IDA PMID:27587397
- CCL19 (C-C motif chemokine ligand 19): involved in, NAS PMID:14592837; IBA
- CXCL8: involved in, TAS PMID:10823949; TAS PMID:11483765; IBA
- TNF: involved in, IDA PMID:10748004; NAS PMID:20194223; NAS PMID:20948750; IDA PMID:21147091; 2 more
- TRAF5: involved in, NAS PMID:33800290
- CXCR2: involved in, TAS PMID:9725262
- F11R: involved in, TAS PMID:10395639
- CCL13: involved in, TAS PMID:9195948; IBA
- CRP: involved in, TAS PMID:10408362
- RAC1 (Rac family small GTPase 1): involved in, TAS PMID:9572733
- S1PR3: involved in, TAS PMID:8649355
- HBB: involved in, IDA PMID:19740759
- HYAL3: involved in, IDA (occurs in bronchial epithelial cell) PMID:18390475
- CCR1: involved in, TAS PMID:7683036; IEA; IBA
- FOLR2: involved in, NAS (occurs in monocyte) PMID:25015955
- CARD18: involved in, NAS PMID:11051551
- CCL3: involved in, IDA PMID:10679098; IDA PMID:10706735; IBA
- CCL21: involved in, NAS PMID:14592837; TAS PMID:9235955; IBA
- IL6 (interleukin 6): involved in, IDA PMID:10443688; NAS PMID:24418198; TAS PMID:28720735; IBA
- CHI3L1: involved in, IEP PMID:16234240
- ODAM: involved in, IDA PMID:25911094
- PIK3CD: involved in, TAS PMID:17290298; TAS PMID:20940048
- PIK3CG: involved in, TAS PMID:17290298
- AGER (advanced glycosylation end-product specific receptor): involved in, TAS PMID:10399917
- CCR2: involved in, TAS PMID:10623817; IEA; IBA
- MGLL: involved in, TAS PMID:9495531
- TMIGD3: involved in, TAS PMID:9164961
- IL17D: involved in, IDA PMID:12097364; IEA
- IL20RA: involved in, NAS PMID:30809226
- IL5: involved in, TAS PMID:3498940

Genes annotated directly: involved in, IEA (23):
- ACER3 (alkaline ceramidase 3)
- CXCR3 (C-X-C motif chemokine receptor 3)
- CXCR6 (C-X-C motif chemokine receptor 6)
- CASP1 (caspase 1)
- BLOC1S6 (biogenesis of lysosomal organelles complex 1 subunit 6)
- C4B (complement C4B (Chido/Rodgers blood group))
- BDKRB1 (bradykinin receptor B1)
- BMPR1B (bone morphogenetic protein receptor type 1B)
- STK39 (serine/threonine kinase 39)
- RARRES2 (retinoic acid receptor responder 2)
- IL17B (interleukin 17B)
- IL17F (interleukin 17F)
- WNK4 (WNK lysine deficient protein kinase 4)
- C4A (complement C4A (Chido/Rodgers blood group))
- MTOR (mechanistic target of rapamycin kinase)
- HRH4 (histamine receptor H4)
- BMP6 (bone morphogenetic protein 6)
- C3 (complement C3)
- DPEP1 (dipeptidase 1)
- SMAD1 (SMAD family member 1)
- SCN11A (sodium voltage-gated channel alpha subunit 11)
- CUL3 (cullin 3)
- FBN1 (fibrillin 1)

Genes annotated directly: involved in, IBA (39):
- AGTR1 (angiotensin II receptor type 1)
- CARD8 (caspase recruitment domain family member 8)
- CCL1 (C-C motif chemokine ligand 1)
- CCL14 (C-C motif chemokine ligand 14)
- CCL15 (C-C motif chemokine ligand 15)
- CCL16 (C-C motif chemokine ligand 16)
- CCL18 (C-C motif chemokine ligand 18)
- CCL2 (C-C motif chemokine ligand 2)
- CCL25 (C-C motif chemokine ligand 25)
- CCL26 (C-C motif chemokine ligand 26)
- CCL27 (C-C motif chemokine ligand 27)
- CCL28 (C-C motif chemokine ligand 28)
- CCL4L1 (C-C motif chemokine ligand 4 like 1)
- CCL5 (C-C motif chemokine ligand 5)
- CCL7 (C-C motif chemokine ligand 7)
- CCL8 (C-C motif chemokine ligand 8)
- CD44 (CD44 molecule (IN blood group))
- CELA1 (chymotrypsin like elastase 1)
- CX3CL1 (C-X3-C motif chemokine ligand 1)
- CXCL13 (C-X-C motif chemokine ligand 13)
- CXCL5 (C-X-C motif chemokine ligand 5)
- CXCL6 (C-X-C motif chemokine ligand 6)
- GGT5 (gamma-glutamyltransferase 5)
- GPR141 (G protein-coupled receptor 141)
- LAT (linker for activation of T cells)
- NOS2 (nitric oxide synthase 2)
- PF4 (platelet factor 4)
- PF4V1 (platelet factor 4 variant 1)
- PLAA (phospholipase A2 activating protein)
- PPBP (pro-platelet basic protein)
- PTGER3 (prostaglandin E receptor 3)
- SPINK7 (serine peptidase inhibitor Kazal type 7)
- TAC1 (tachykinin precursor 1)
- TAC4 (tachykinin precursor 4)
- TBXA2R (thromboxane A2 receptor)
- TNFSF4 (TNF superfamily member 4)
- TUSC2 (tumor suppressor 2, mitochondrial calcium regulator)
- XCL1 (X-C motif chemokine ligand 1)
- XCL2 (X-C motif chemokine ligand 2)

Genes annotated directly: involved in, ISS (8):
F2R DSG1 FUT7 LIAS STAT3 NLRC4 HRH1 SLC11A1

Genes annotated directly: involved in, IEA; IBA (14):
PYCARD, IL1RN, NLRP1, IL36B, IL38, ACKR1, IL36RN, AGTR2, IL1A, IL37, IL18, IL36G, IL36A, TNFRSF4

Genes annotated directly: involved in, ISS; IEA (6):
GATA3, BMP2, LOXL3, KRT16, KIT, HNRNPA0

Complexes and other annotated entities (16):
- sTNF:TNR1B receptor-ligand complex: involved in, NAS PMID:20194223
- mTNF-TNR1B receptor-ligand core complex, BIRC2 variant: involved in, NAS PMID:20194223
- Transmembrane tumor necrosis factor complex: involved in, NAS PMID:20948750
- sTNF-TNR1A receptor-ligand core complex, BIRC2 variant: involved in, NAS PMID:33800290
- Soluble tumor necrosis factor complex: involved in, NAS PMID:20948750
- mTNF-TNR1B receptor-ligand core complex, BIRC3 variant: involved in, NAS PMID:20194223
- Interleukin-6 sIL6R-mIL6ST receptor-ligand trans-signalling complex: involved in, NAS PMID:24418198
- Interleukin-17A complex: involved in, NAS PMID:31745337
- IL33 receptor-ligand complex: involved in, NAS PMID:27640624
- Interleukin-26 receptor-ligand complex: involved in, NAS PMID:30809226
- Interleukin-26 complex: involved in, NAS PMID:30809226
- mTNF-TNR1A receptor-ligand core complex, BIRC3 variant: involved in, NAS PMID:33800290
- mTNF-TNR1A receptor-ligand core complex, BIRC2 variant: involved in, NAS PMID:33800290
- Caspase-7 complex: involved in, NAS PMID:19782763
- Heparanase complex: involved in, IDA PMID:26600070
- sTNF-TNR1A receptor-ligand core complex, BIRC3 variant: involved in, NAS PMID:33800290

Further genes annotated to more specific terms (127):
ACVR1, ADAM17, ADCY1, ADCY8, AHSG, AIM2, ALOX5, ANO6, APCS, APIP, APOL2, APP, ASS1, BTK, C1QA, C2CD4A, C2CD4B, C5AR1, CAMP, CASP12, CASP3, CASP4, CASP5, CASP6, CASP8,
CCDC92, CCR6, CD6, CD68, CD83, CHIA, CLU, CNTF, CTNNBIP1, CX3CR1, DHX9, DPP9, ELANE, EPO, F12, F3, F7, FADS2, FCER1A, FCER1G, FCGR1A, FCGR1BP, FCGR2A, FCGR2C, FCGR3A,
FCGR3B, FFAR2, GRN, GSDMA, GSDMB, GSDMC, GSDMD, GSDME, GSTCD, GZMA, GZMB, HIF1A, HLA-DRB1, HMGB2, HMOX1, IFI27, IFNG, IFNGR1, IFNGR2, IGHE, IGHG1, IL10, IL10RA, IL1R1, IL22RA1,
IL25, IL2RA, IL4, IL4R, INS, IRAK1, IRAK4, ITGAM, ITGB1, ITIH4, JAK2, KDM6B, KLKB1, LBP, LCN2, LRP1, MAPK9, MAPT, MBL2, MDK, MIR181C, MYD88, NAIP, NFKBIZ, NLRP6,
NLRP9, NPFF, NR3C1, ORM2, PLSCR1, PNMA1, PSEN1, PTN, RTN4, SIGIRR, SLAMF8, SLC18A2, SNAP23, SNCA, SOD3, SYK, TBX21, TFRC, TGFB1, TLR1, TLR3, TLR6, TLR9, TREM2, TRIM21,
TYROBP, VPS54
